Organism: Candida albicans SC5314
Source: Gene Ontology annotations
Aspect: biological process
Evidence codes: IBA biological aspect of ancestor

Genes annotated directly (1):
- CAALFM_CR06690CA (2',3'-cyclic-nucleotide 3'-phosphodiesterase): involved in, IBA

Further genes annotated to more specific terms (2):
CYR1, PDE1

GO term: cyclic nucleotide metabolic process
The chemical reactions and pathways involving a cyclic nucleotide, a nucleotide in which the phosphate group is in diester linkage to two positions on the sugar residue.
Identifier: GO:0009187
Synonyms: cyclic nucleotide metabolism
Parent terms: is a nucleotide metabolic process
Child terms with annotated genes: cyclic nucleotide biosynthetic process (1); cyclic nucleotide catabolic process (1); cyclic purine nucleotide metabolic process (2)
